# rib bifurcation

Organism: Mus musculus (genes given as human orthologs)
Source: Harmonizome dataset MPO Gene-Phenotype Associations
Set type: phenotype
Association: gene-phenotype associations from phenotyping studies of knockout mice
Measurement: association by various assays depending on phenotype

forking or division of ribs, may be a result of partial rib fusions (Mammalian Phenotype Ontology, MP_0000153)

Genes (25):
BMP7, PDGFRA, WDR19, LFNG, SIX1, PTK7, MYF5, MYF6, TULP3, RIPPLY2, DLL3, HES7, MBTD1, MDFI, SSBP3, MESP2, DMRT2, MKS1, HOXB6, KIF7, TCF15, DVL2, TMEM107, DEAF1, VANGL2

Link: http://www.informatics.jax.org/searches/Phat.cgi?id=MP:0000153
